ZNF57 (Homo sapiens): relations recorded in curated interaction databases

ZNF57 interacts with CABP2 (IntAct/BioGRID) [PMID 32296183]; CUL3 (BioGRID) [PMID 35563538]; DMWD (IntAct) [PMID 32814053]; EFEMP2 (IntAct/BioGRID) [PMID 32296183]; GLE1 (IntAct) [PMID 32814053]; GRN (IntAct) [PMID 32814053]; HNRNPC (IntAct/BioGRID) [PMID 30021884]; HTT (IntAct) [PMID 32814053]; KCTD17 (BioGRID) [PMID 33961781]; KIF1B (IntAct) [PMID 32814053]; LTBP2 (BioGRID) [PMID 33961781]; MAGOHB (IntAct/BioGRID) [PMID 32296183]; NDEL1 (IntAct) [PMID 32296183]; NEFL (IntAct) [PMID 32814053]; NSD3 (IntAct) [PMID 23455924]; PRMT6 (IntAct) [PMID 23455924]; PRPS1 (IntAct) [PMID 32814053]; RNF11 (IntAct) [PMID 32814053]; SAAL1 (BioGRID) [PMID 32296183]; SMYD3 (IntAct) [PMID 23455924]; SNCA (IntAct) [PMID 32814053]; SPRED1 (IntAct) [PMID 32814053]; SUV39H1 (IntAct) [PMID 23455924]; SUV39H2 (IntAct/BioGRID) [PMID 23455924]; TRIM28 (BioGRID) [PMID 33961781].
ZNF57 interacts with TRIM55 (BioGRID) [PMID 31391242]; TRIM63 (BioGRID) [PMID 31391242]; U2AF2 (IntAct/BioGRID) [PMID 32296183]; VIRMA (BioGRID) [PMID 29507755]; WFS1 (IntAct) [PMID 32814053]; ZNF250 (IntAct/BioGRID) [PMID 32296183]; ZNF572 (IntAct/BioGRID) [PMID 32296183].